Gene list: GTEx Pancreas 20-29 vs 50-59
Species: Homo sapiens
Database: Enrichr library GTEx Aging Signatures 2021
Set type: genes differentially expressed between older and younger samples
Resource: https://gtexportal.org/

Up-regulated or higher (250):
PPFIA2, PCDH15, TAL2, CD69, FAM180A, JCHAIN, GLI1, DTHD1, TRIM73, SPRY4-AS1, BMP7, SLC52A1, CLEC18C, LINC00943, VSTM2A, CCL28, LINGO3, SALL1, ABCA12, XIRP1, NDNF, CXCL9, PIEZO2, USH1G, LOC100533629,
ACTN3, FCRL5, APOA4, SHC3, CCR4, COL11A1, LEP, NRG1, HS3ST5, PAH, VGLL1, CD1E, P2RY14, SEMA3E, COL9A3, RCVRN, MZB1, SLC22A31, NPPB, NDUFV1-DT, LNCTAM34A, FOXD4L1, CAP2P1, SIK1, PLD5,
GABRA4, PLS3-AS1, UBE2U, LINC01697, XCR1, CES1P1, INHBE, ALAS2, MCF2, EDA2R, LY9, CTNNA1-AS1, TEX15, MIR181A2HG, HBD, C10orf62, IL7R, NUGGC, LOC100422263, LOC100996385, F8, PGM5-AS1, PYHIN1, WDR86-AS1, MUC17,
LINC00426, LGSN, FAM30A, ANGPT1, EMILIN3, OR52N4, LINC01088, PCDH9, HSD17B13, COMP, CAPN8, SLC6A11, SMCR5, ADIPOQ, IDO1, GATA5, SULT1C5P, LINC00924, SCGB1D2, ATP2C2, CAPN9, LINC02899, CLNK, SLC14A2, ZNF536,
INTS4P1, ITLN1, ANKRD34C-AS1, ANGPTL7, LINC00964, HBB, CYP3A4, GPR141, PTCHD4, MBL2, LOC100507403, GPR15, GPR171, MYO1A, NUTM1, ADARB2, DOCK4-AS1, PRLHR, OR3A2, SPATA18, CRHR2, FRMPD2, CCL4L2, GPR25, CRISP3,
SLCO1B3, LGR5, CDH17, NR4A1AS, HHIP, CSDC2, ACAN, SLC6A15, CDH8, KLRK1, RETREG1-AS1, GAL3ST3, GPR174, POU3F1, ILF2P1, LOC100421622, GMNC, TRAT1, RSPO1, SIX1, RPRM, SLC22A16, ZSCAN5C, LINC00365, SIGLEC17P,
MAB21L4, C4orf50, PRH2, CLPSL1, LOC100192426, SHISA3, LETR1, MYOZ2, GBA3, BMS1P22, TIGIT, SLC6A12, TMEM215, CLEC4F, SLC6A19, TEX26, H3C10, MDS2, AMY1C, ZNF385B, FAM41C, TMEM14EP, ASB15, HBA1, MTND1P23,
LINC02388, ITGBL1, COL8A1, SMLR1, DUXAP8, CALN1, GALNT5, LYG2, AMYP1, PM20D1, C1QL2, RTP5, CCL5, BCL11B, CHST4, GDF7, XIRP2, OXCT2P1, LINC02212, KRT73, PRF1, BMP3, LOC100506474, CCL15, PCDH11X,
CD3D, CYTIP, COX8C, EEF1A1P31, CRYGN, CEACAM3, FAM225A, CSMD2, HBA2, FCRL3, KLRC1, PRELP, MAMDC2, STAP1, MAB21L2, CEP295NL, CCL4, LOC105370792, C1QTNF7, LOC157273, CDKN2A, LDHC, CALHM3, HBG2, RTL4,
RPL7P19, THEMIS, CD96, LEFTY1, AMY1B, GRIN2B, RBFOX1, ESPN, PKD1L2, ELAVL2, FOXL2, KLRC4, LOC729654, LOC101927143, TBX21, CSN1S1, GLIS2-AS1, CXCR4, SHH, MSLN, PFKFB1, FOXQ1, SLAMF6, CASC9, CPB2-AS1

Down-regulated or lower (250):
ADAMTS14, ADGRA1, ADRB3, AGTR2, ALDOB, ANKRD20A8P, ANKRD30B, ANP32AP1, APOA5, AQP2, ARHGAP40, ASAP1-IT2, ASCL3, ASNSP1, ATP4A, BARX1, BNIP5, BOD1L2, C19orf81, CACNG2, CALB1, CCDC144A, CCIN, CCNYL2, CDH18,
CER1, CERS6-AS1, CFAP107, CFAP45, CFHR1, CIR1P2, CLDN6, CNTN6, COL6A6, CPLX3, CPXM1, CRNN, CXADRP3, CXCL2, CXXC5-AS1, DCDC2C, DCX, DEFA4, DEFB119, DGKK, DMBT1L1, DPEP3, DUX4L34, DYDC2, E2F5-DT,
E2F8, EIF2S3B, EIF4A1P7, FAM99B, FCN2, FGF19, FGFBP1, FGG, FTLP12, G6PC1, GAPDHP62, GCKR, GH1, GNA15-DT, GNAO1-DT, GPR3, GRAMD4P7, GYPE, H2BC4, HAMP, HAO2, HAO2-IT1, HNRNPA3P11, HSPE1P26, HTR3A,
HYAL4, IAPP, IGF2, IGF2BP3, IGLON5, IL13, IL5, INHBA-AS1, INTS6P1, ISX, JMJD1C-AS1, KCNB2, KCNE5, KCNH1, KCNV1, KDM4E, KIAA1210, KLF17, KLK2, KLK3, KLK4, KREMEN2, KRT18P1, KRT18P37, KRT18P38,
KRT6C, KRT8P3, KRT8P35, KRT8P43, KRTAP5-4, LEMD1, LINC00664, LINC01115, LINC01586, LINC01686, LINC01722, LINC01886, LINC02044, LINC02106, LINC02249, LINC02475, LINC02691, LOC100286997, LOC100419668, LOC100421201, LOC100421336, LOC100507144, LOC100996696, LOC101928386, LOC101928988,
LOC102723996, LOC105370105, LOC105372440, LOC107985433, LOC285626, LOC286178, LOC392266, LOC400553, LOC643709, LRG1, LRRC18, LRTM3, LUCAT1, LURAP1L-AS1, LY86-AS1, LYPD6B, MAGED4B, MANCR, MAPT-IT1, MEG3, MEG9, MEIOC, MGC12916, MIR670HG, MMP23A,
MMP27, MRPL40P1, MSC, MT1A, MTDHP3, MTOR-AS1, MUC7, MYCN, MYL1, MYOSLID, NAP1L1P3, NFIA-AS2, NGB, NKAIN1, NLRP2, NOC2LP1, NODAL, NOL8P1, NPIPB15, OLFM4, OR2A20P, OR2C1, OXGR1, PAWRP1, PGPEP1L,
PI3, POTEC, PPY2P, PRDM12, PRL, PTX3, RBBP8P2, RHD, RN7SKP259, RN7SL113P, RN7SL236P, RN7SL336P, RN7SL600P, RN7SL610P, RNA5SP187, RNA5SP440, RNU1-47P, RPL17P25, RPL18AP13, RPL24P5, RPL7P39, RPS15AP16, RPS6P11, RPSAP17, RTL1,
SAA4, SCNN1G, SCRT2, SDR16C5, SELE, SEPTIN7P10, SETSIP, SIAH3, SLC17A8, SLC25A2, SLC35F4, SLC4A9, SMIM18, SMIM31, SNORA15, SNORD83B, SNORD96A, SNTN, SPACA4, SPOCD1, SPOCK3, SPRR2D, SYT15, TAT-AS1, TBC1D3F,
TDRG1, TEKT1, TENT5D, THRAP3P2, TMBIM7P, TMEM235, TMEM92, TMPRSS11A, TMPRSS11E, TRIM36, TSPYL6, TUBAL3, UCN2, UNC5D, USP32P1, USP41P, VCAM1, VCX3B, VTRNA1-3, WWC2-AS1, YWHAH-AS1, ZNF45-AS1, ZNF534, ZNF705EP, ZSCAN5B
